# H3K36me3 U2OS hg19

Organism: Homo sapiens
Source: Enrichr library ENCODE Histone Modifications 2015
Set type: genes marked by a histone modification in a cell type, from ChIP-seq
Resource: http://genome.ucsc.edu/ENCODE/downloads.html

Genes (2000):
AAAS, ABCA10, ABCF3, ABHD11, ABHD16B, ACADS, ACAT2, ACP2, ACRBP, ACTR8, ADAMTS13, ADAMTS20, ADCY3, ADCY7, ADHFE1, ADISSP, ADM, ADM5, ADRM1, ADSL, AEN, AGAP3, AGER, AGPAT4-IT1, AGRP,
AHRR, AKIRIN1, AKIRIN2-AS1, AKR7A2P1, ALAS1, ALG1, ALKBH5, ALOX12, AMDHD2, AMH, AMIGO2, AMIGO3, AMY2B, ANAPC2, ANAPC4, ANGPTL7, ANKAR, ANKMY1, ANKRD13D, ANKRD16, ANKRD36BP1, ANKRD53, ANP32A-IT1, ANXA2P1, AOC2,
AP2A2, AP3D1, APBA2, APOM, ARFGAP2, ARFRP1, ARG1, ARHGAP35, ARHGAP42, ARHGDIA, ARL10, ARL4D, ARL6IP4, ARL9, ARMC5, ARMCX6, ARNT2, ARSG, AS3MT, ASMT, ASMTL-AS1, ATF5, ATF7IP2, ATN1, ATP2B1,
ATP5F1E, ATP5MC1, ATP5ME, ATP5MK, ATP6V1D, ATP6V1G1, ATXN10, ATXN7L3, AURKAP1, AURKB, B3GAT3, B4GALT2, BACC1, BACE1-AS, BAD, BAX, BCL2L1, BCLAF1, BCORL1, BCS1L, BHLHE40, BICDL3P, BIN3-IT1, BIRC5, BIVM-ERCC5,
BNIPL, BOLA3-DT, BRD1, BRD7P3, BRF2, BRI3, BRICD5, BSCL2, BSDC1, BTBD16, BTBD6, BTD, BUB1, C10orf95, C11orf42, C11ORF48, C11orf58, C12orf57, C16orf95, C19orf53, C1QTNF6, C1RL-AS1, C20orf144, C20orf204, C21orf58,
C21orf91-OT1, C22orf39, C22orf46P, C3orf62, C5orf22, C6orf120, C7orf25, CAD, CALM2, CALML4, CAMSAP1, CAPRIN1, CAPS, CASP8AP2, CASS4, CATSPERQ, CBX5, CBX8, CCAR2, CCDC106, CCDC125, CCDC137, CCDC162P, CCDC17, CCDC25,
CCL27, CCNL2, CCNT2, CCT2, CD320, CD68, CDC25A, CDC40, CDC6, CDCA3, CDCA4, CDCA5, CDK5R1, CDKAL1, CDKN2A-AS1, CDRT15P1, CELSR2, CEMP1, CENPB, CENPI, CENPM, CEP128, CEP295, CEP95, CFAP126,
CFAP141, CFAP251, CFAP44, CFAP53, CFL2, CHAF1A, CHAF1B, CHD2, CHD4, CHEK1, CHERP, CHML, CHMP4A, CHRNA10, CHTOP, CHUK, CIBAR1, CIBAR1-DT, CIC, CIDEB, CIDECP1, CISD3, CKB, CLASRP, CLCN6,
CLDN15, CLDN20, CLEC2D, CLIP3, CLPTM1L, CMSS1, CMTM1, CMTR2, CMYA5, CNBP, CNOT2, CNPY2, CNTROB, COA3, COA4, COIL, COL10A1, COPA, COPS3, COPS9, CPNE3, CPVL, CRAMP1, CREB3, CROCCP2,
CRYGS, CSDE1, CSKMT, CSNK1D, CST3, CSTF2T, CTDNEP1, CTNNB1, CUL5, CUL7, CUL9, CUTA, CUZD1, CXCR6, CYB5R5, CYBA, CYCSP52, CYP26C1, DAPK3, DBR1, DCAF8L1, DCAKD, DCDC2B, DCPS, DCTN5,
DDAH2, DDI2, DDIT3, DDIT4, DDN, DDX47, DDX52, DDX54, DDX56, DEDD2, DELE1, DEMA1, DENND2A, DENND4B, DENND4C, DESI1, DFFA, DGCR11, DGCR8, DGKD, DHRS11, DHRS4-AS1, DHX9, DIS3, DLEU2L,
DLG4, DMAC2L, DNAAF2, DNAJC14, DNAJC9, DNAJC9-AS1, DNASE1, DNASE1L1, DNASE1L2, DND1, DNHD1, DNMT1, DOCK1, DOK1, DOLK, DPH3P1, DPH7, DPM3, DPRXP4, DQX1, DRG1, DRICH1, DROSHA, DST, DSTNP2,
DTX2P1-UPK3BP1-PMS2P11, DTYMK, DUS1L, DUS3L, DUSP28, DUSP3, DYNLT2B, DYNLT4, DYRK1B, E2F1, E2F6, EBLN2, ECH1, ECI1, ECT2, EDC4, EDF1, EEF1A2, EEF1AKMT3, EEF1D, EEF1G, EEPD1, EFCAB12, EFCAB6, EFNB2,
EHMT1, EID3, EIF2B2, EIF2D, EIF2S1, EIF2S2, EIF2S3, EIF3A, EIF3G, EIF3J, EIF3K, EIF3L, EIF4A1, EIF4B, EIF6, ELK1, ELMO3, ELMOD3, ELP5, EMC3, EMC6, EMD, EME1, EME2, ENO1,
ENO1-AS1, ENTR1, EOGT, EOLA2, EP300, EP400P1, EPN1, ERAL1, ERCC3, ERCC6L2-AS1, ERGIC3, EVC, EXO1, EXO5, EXOC4, EXOSC1, FAM120A, FAM131A, FAM13A-AS1, FAM167A-AS1, FAM177B, FAM193A, FAM193B, FAM194C, FAM241B,
FAM24B, FAM24B-CUZD1, FAM32A, FAM43A, FAM50B, FANCD2, FARP2, FASTK, FAT4, FAU, FBN2, FBXL14, FBXO2, FBXO22-AS1, FBXO41, FBXO5, FBXO6, FBXW4P1, FBXW5, FBXW9, FCER1G, FDPS, FDX2, FDXR, FERMT3,
FGF8, FGFRL1, FIGNL1, FIRRM, FKBP11, FKSG29, FLJ12825, FLJ23867, FLJ37201, FLJ42393, FLJ45513, FNDC9, FOXD2, FOXD2-AS1, FOXD4, FOXO3B, FOXRED2, FTH1, FTH1P3, FTL, FTO, FUBP1, FZD7, FZD8, GABARAP,
GABPB1, GADD45G, GANAB, GATA2, GATC, GCNA, GEMIN6, GET4, GFUS, GGA3, GGN, GGNBP2, GHRL, GHRLOS, GIGYF2, GINS1, GJC2, GLMN, GLO1, GMNN, GMPPB, GNAS, GNG3, GNL3L, GNPDA1,
GNPTG, GNRH1, GP1BA, GP1BB, GPATCH11, GPATCH3, GPN2, GPR135, GPR137, GPR146, GPR151, GPR180, GPR21, GPR75, GPR75-ASB3, GPRASP1, GPS2, GPX1, GPX2, GRAMD4, GRHPR, GRK6, GRM2, GRWD1, GSC,
GSDMB, GTF2F1, GTPBP4, GZF1, GZMM, H1-10, H1-10-AS1, H3C6, H4C9, HACL1, HAL, HAUS5, HAUS6, HAX1, HCFC1R1, HCG25, HCLS1, HDAC10, HDAC6, HEATR5B, HEBP2, HELLS, HERC2P9, HGC6.3, HGS,
HIF1AN, HIGD1A, HIGD1B, HIGD2A, HILPDA, HIRIP3, HLA-L, HMCES, HMGN2P46, HNRNPA0, HNRNPA3, HNRNPC, HNRNPK, HNRNPR, HNRNPU, HNRNPUL2, HNRNPUL2-BSCL2, HOXA2, HOXA3, HOXA5, HOXA6, HOXA9, HOXB3, HOXB5, HOXD10,
HOXD3, HOXD4, HPDL, HPS4, HPS6, HSD3B7, HSH2D, HSP90AB1, HSP90AB4P, HUS1B, HYAL2, HYI, HYPK, IAH1, ID1, ID2, IDI2, IFFO1, IFITM10, IFT54, IK, IKBKG, IL18R1, ILF3, IMPDH2,
INF2, ING3, INO80B, INO80B-WBP1, INO80E, INPP5E, INSYN1, INTS10, INTS15, INTS2, INTS7, IP6K1, IPO4, IQCC, IQCK, IRAK1, IRF2BP1, IRF9, IRX3, ISG20L2, ITGAE, ITPRIP, ITPRIPL2, JMJD8, JOSD1,
KAT14, KBTBD4, KBTBD7, KCNAB3, KCNJ13, KCNJ14, KCNRG, KCNV2, KDM6B, KIAA1143, KIAA1671, KIF15, KIF18B, KIF2C, KLC4, KLHDC9, KLRA1P, KPTN, KRABD2, KRCC1, KRR1, KRTCAP3, L2HGDH, LAG3, LARP4B,
LAT, LATS1, LBX2, LCAT, LCMT2, LCOR, LDHAL6B, LEAP2, LEMD3, LENG1, LETMD1, LGALS9, LIME1, LINC00102, LINC00294, LINC00312, LINC00515, LINC00852, LINC01000, LINC01061, LINC02210, LINC02878, LINC03124, LMX1B, LOC100128071,
LOC100128176, LOC100128191, LOC100128361, LOC100128398, LOC100128788, LOC100129034, LOC100129148, LOC100129250, LOC100129518, LOC100129617, LOC100129931, LOC100130197, LOC100130275, LOC100130348, LOC100130357, LOC100130452, LOC100130522, LOC100130557, LOC100130581, LOC100130673, LOC100130705, LOC100131089, LOC100131193, LOC100131733, LOC100132273,
LOC100132724, LOC100132774, LOC100132891, LOC100133311, LOC100134713, LOC100189589, LOC100192204, LOC100216546, LOC100272228, LOC100287559, LOC100288123, LOC100288637, LOC100329109, LOC100505624, LOC100505658, LOC100505681, LOC100505815, LOC100506046, LOC100506071, LOC100506124, LOC100506134, LOC100506321, LOC100506469, LOC100506472, LOC100506548,
LOC100506963, LOC100507034, LOC100507062, LOC100507117, LOC100507178, LOC100507300, LOC100507331, LOC100507424, LOC100507472, LOC100507495, LOC100507577, LOC100527964, LOC100652739, LOC100653515, LOC144438, LOC152217, LOC254100, LOC283624, LOC284009, LOC286059, LOC339803, LOC389332, LOC399815, LOC401320, LOC401588,
LOC404266, LOC440300, LOC641367, LOC641467, LOC642852, LOC645212, LOC646471, LOC646862, LOC647946, LOC728024, LOC728758, LOC728978, LOC729799, LOC90834, LPCAT2, LPIN2, LRFN1, LRFN4, LRP2BP, LRP5L, LRRC14, LRRC37B, LRRC4, LRRC45, LRRC66,
LRRC69, LRRC73, LRRN4CL, LSM7, LTB4R, LTB4R2, LYG1, LYL1, LYSMD1, LZIC, MAB21L2, MAGEF1, MAMDC4, MAN1B1, MAN2B1, MANF, MAP3K2, MAPDA, MARCHF7, MARS2, MARVELD2, MBD3, MBTD1, MCAT, MCCD1,
MCM3AP, MCM5, MCM6, MCM9, MDM2, MDP1, MED12, MED13, MED21, MED23, MED8, METTL25B, MFSD11, MGAT2, MGAT5, MGC12916, MGC16142, MGC16275, MGME1, MIEN1, MIF-AS1, MIR101-1, MIR101-2, MIR103A2, MIR103B2,
MIR106B, MIR107, MIR10B, MIR1178, MIR1182, MIR1205, MIR1206, MIR1207, MIR1225, MIR1226, MIR1227, MIR1228, MIR1229, MIR1231, MIR1234, MIR1236, MIR1238, MIR1244-1, MIR1249, MIR125A, MIR1266, MIR1276, MIR1278, MIR1279, MIR1281,
MIR1282, MIR1287, MIR1291, MIR1301, MIR1304, MIR1307, MIR130B, MIR133A1, MIR1343, MIR140, MIR144, MIR155HG, MIR15A, MIR16-1, MIR181A1, MIR181B1, MIR1827, MIR1909, MIR1913, MIR1914, MIR194-1, MIR195, MIR196A1, MIR196B, MIR197,
MIR1976, MIR21, MIR2116, MIR215, MIR218-1, MIR22, MIR221, MIR222, MIR2278, MIR23A, MIR23AHG, MIR23B, MIR24-1, MIR24-2, MIR2467, MIR25, MIR26A2, MIR26B, MIR27A, MIR27B, MIR2909, MIR296, MIR298, MIR29B2, MIR29C,
MIR301B, MIR302A, MIR302B, MIR302C, MIR302D, MIR3064, MIR3074, MIR30C1, MIR30C2, MIR3115, MIR3125, MIR3126, MIR3127, MIR3130-1, MIR3130-2, MIR3136, MIR3158-1, MIR3158-2, MIR3162, MIR3175, MIR3177, MIR3184, MIR3185, MIR3187, MIR3192,
MIR3193, MIR3199-1, MIR3199-2, MIR32, MIR320C1, MIR320D1, MIR320E, MIR324, MIR328, MIR331, MIR339, MIR33A, MIR33B, MIR34A, MIR3609, MIR3614, MIR3618, MIR3620, MIR3651, MIR3653, MIR3654, MIR3655, MIR3656, MIR3658, MIR3661,
MIR3662, MIR367, MIR3671, MIR3679, MIR3685, MIR374A, MIR374B, MIR374C, MIR3909, MIR3911, MIR3913-1, MIR3913-2, MIR3916, MIR3918, MIR3926-1, MIR3926-2, MIR3936, MIR3939, MIR3941, MIR421, MIR423, MIR424, MIR4254, MIR4273, MIR4292,
MIR4297, MIR4305, MIR4315-1, MIR4315-2, MIR4326, MIR4329, MIR4426, MIR4458, MIR4467, MIR4484, MIR4489, MIR4498, MIR4511, MIR4517, MIR451A, MIR451B, MIR452, MIR4520-1, MIR4520-2, MIR4531, MIR4633, MIR4635, MIR4641, MIR4642, MIR4644,
MIR4653, MIR4656, MIR4657, MIR4658, MIR4659A, MIR4659B, MIR4663, MIR4667, MIR4668, MIR4672, MIR4673, MIR4677, MIR4680, MIR4683, MIR4685, MIR4688, MIR4689, MIR4690, MIR4691, MIR4697, MIR4700, MIR4701, MIR4706, MIR4709, MIR4712,
MIR4721, MIR4722, MIR4723, MIR4726, MIR4728, MIR4730, MIR4731, MIR4732, MIR4737, MIR4740, MIR4743, MIR4745, MIR4746, MIR4747, MIR4748, MIR4749, MIR4753, MIR4754, MIR4758, MIR4761, MIR4762, MIR4765, MIR4775, MIR4781, MIR4782,
MIR4784, MIR4797, MIR4800, MIR4804, MIR491, MIR497, MIR503, MIR503HG, MIR5047, MIR545, MIR548K, MIR548N, MIR553, MIR555, MIR558, MIR559, MIR567, MIR569, MIR570, MIR573, MIR590, MIR593, MIR597, MIR600, MIR600HG,
MIR608, MIR610, MIR614, MIR621, MIR623, MIR624, MIR627, MIR628, MIR631, MIR634, MIR636, MIR637, MIR641, MIR644A, MIR645, MIR647, MIR659, MIR664A, MIR671, MIR711, MIR744, MIR761, MIR765, MIR766, MIR877,
MIR922, MIR93, MIR939, MIR941-1, MIR941-2, MIR941-3, MIR941-4, MIR943, MIR98, MIR99A, MIRLET7A1, MIRLET7BHG, MIRLET7C, MIRLET7D, MIRLET7F1, MIRLET7F2, MIRLET7G, MKX, MMP14, MNMIP1, MOCS3, MORC2, MPDU1, MPHOSPH6, MPHOSPH9,
MPI, MPST, MROH6, MRPL12, MRPL14, MRPL18, MRPL2, MRPL24, MRPL27, MRPL28, MRPL37, MRPL42, MRPL49, MRPL51, MRPL57, MRPS23, MRPS24, MRPS34, MRS2P2, MSANTD3-TMEFF1, MSANTD4, MSH3, MSL2, MSMP, MTA2,
MTARC1, MTCL2, MTERF4, MTF1, MTHFR, MTRF1, MTRNR2L2, MVP, MYG1, MYLIP, MYO1G, N4BP2L1, N4BP2L2-IT2, NAAA, NAPRT, NBPF10, NBPF15, NCBP2, NCLN, NDOR1, NDUFA2, NDUFA6, NDUFB10, NDUFB2, NDUFB8,
NDUFS3, NELFB, NELFCD, NFATC2IP, NFYC, NGLY1, NHERF4, NHP2, NIPSNAP2, NKX2-8, NKX6-1, NLGN2, NLGN3, NLK, NLRC5, NME3, NME4, NMT1, NOC3L, NOLC1, NOP16, NOP2, NOTCH3, NOXO1, NOXRED1,
NPB, NPEPL1, NPFF, NPM3, NPPA-AS1, NPPC, NPR2, NR1H3, NRAS, NRIP2, NRON, NRSN2, NUBP2, NUCKS1, NUDT13, NUDT15, NUDT19, NUP160, NUP188, NUP210L, OAZ3, OCLM, ODAD3, ODZ3, OGG1,
OPN1SW, OR52I1, ORC2, ORMDL1, OST4, OVCA2, OXLD1, OXSM, P2RY1, P2RY11, P2RY12, P3H4, PAAF1, PABPC1L, PABPC4L, PABPN1, PAK6, PALB2, PANK2, PAQR6, PAQR7, PARP6, PARP9, PARVB, PATZ1,
PAXX, PBLD, PCBP1, PCDH11X, PCF11, PCP2, PDCD11, PDE12, PDF, PEDS1, PEDS1-UBE2V1, PER3, PEX39, PFDN5, PHAX, PHF23, PHF3, PHKG2, PHLDA3, PHLPP2, PHPT1, PI15, PIBF1, PIGO, PIH1D1,
PIK3C2A, PIM1, PIM3, PIN1, PIPSL, PIR-FIGF, PISD, PITHD1, PITPNB, PJVK, PLAC8L1, PLD6, PLEKHG4, PLEKHJ1, PLEKHN1, PLXNA1, PLXNB1, PMCH, PMF1, PMF1-BGLAP, PMPCA, PMS1, PMS2CL, PNLDC1, PNMA1,
PNMA8A, PNPLA6, PODNL1, POFUT2, POLE4, POLG, POLM, POLN, POLR2G, POLR3A, POP7, POU3F3, POU4F1, PPDPF, PPHLN1, PPIA, PPIB, PPIEL, PPP1CA, PPP1CC, PPP1R16A, PPP1R3D, PPP1R3F, PPP4R3A, PRAF2,
PRAG1, PRELID1, PRKCSH, PRKD3, PRKRA, PRMT7, PRO0611, PROCA1, PRPF31, PRR22, PRRC2B, PRSS53, PSMB3, PSMB8, PSMC3IP, PSMD11, PSMD2, PSPC1, PSRC1, PTER, PTGES3, PTMA, PTPN6, PTPRA, PTPRCAP,
PUM1, PUM2, PURA, PYGM, QARS, QDPR, QNG1, QRFP, QRICH2, RAB24, RAB35, RAB3GAP1, RAB5B, RABIF, RABL6, RAD23A, RAD51C, RAD54L2, RANGAP1, RANGRF, RAPGEFL1, RASSF1, RB1CC1, RBBP4, RBIS,
RBM12B, RBM12B-AS1, RBM15B, RBM22, RBM23, RBM26, RBM26-AS1, RBM39, RBM42, RBM4B, RBM5-AS1, RBM8A, RC3H1, RCCD1, REC8, RECQL4, RECQL5, RELA, REP15, RETSAT, REXO4, RFC2, RFLNB, RFX5, RGL4,
RHOB, RHOT2, RIBC1, RILP, RILPL1, RIN1, RIPK1, RIT1, RITA1, RMDN3, RMI1, RNASEH2A, RNASEH2C, RNF113B, RNF181, RNPS1, ROGDI, RPA4, RPAP2, RPGRIP1L, RPL13P5, RPL23AP32, RPL23AP64, RPL27, RPL29,
RPL36AL, RPL39L, RPL41, RPL7L1, RPP25L, RPRD1B, RPS15A, RPS15AP10, RPS26, RPS27, RPS27A, RPS29, RPS5, RPS6KB2, RPSAP52, RRAGA, RRH, RRM2, RRN3P1, RRP36, RRP7BP, RSAD1, RSL1D1, RSPH6A, RSRC2,
RTCA, RTL8A, RTL8C, RUVBL1, RWDD1, S100A13, SAC3D1, SAMD11, SAP18, SAP30BP, SAT2, SBF1, SCAPER, SCARNA1, SCARNA10, SCARNA11, SCARNA12, SCARNA13, SCARNA14, SCARNA15, SCARNA18, SCARNA2, SCARNA21, SCARNA22, SCARNA23,
SCARNA4, SCARNA5, SCARNA6, SCARNA7, SCARNA8, SCARNA9, SCARNA9L, SCG5, SCNM1, SDCBP2, SDHAF4, SDHAP3, SEBOX, SEC22C, SEC24C, SELENOO, SEMA4D, SEMA4G, SENP3, SENP3-EIF4A1, SERINC4, SERPIND1, SF3A2, SF3B2, SF3B3,
SFXN1, SFXN5, SGSM3, SH3BGRL3, SH3GL1P1, SH3GL1P2, SHANK2, SHISA2, SIN3B, SIPA1, SIPA1L2, SIRT7, SKA1, SKA3, SKI, SLC12A6, SLC13A3, SLC25A5-AS1, SLC26A10P, SLC35A2, SLC35B2, SLC35F6, SLC39A2, SLC39A5, SLC41A2,
SLC46A1, SLC50A1, SLC5A6, SLC7A6OS, SLC9A3-OT1, SLC9B1, SLED1, SLIT2, SLIT2-IT1, SLMAP, SMAD7, SMARCE1, SMC1A, SMCR8, SMG8, SMG9, SMIM5, SMIM7, SMPD4, SNAI1, SNAPC4, SNAPC5, SNAPIN, SNED1, SNORA1,
SNORA10, SNORA11, SNORA12, SNORA14B, SNORA16B, SNORA17A, SNORA17B, SNORA18, SNORA19, SNORA20, SNORA22, SNORA23, SNORA29, SNORA2A, SNORA2B, SNORA2C, SNORA30, SNORA31, SNORA32, SNORA33, SNORA36A, SNORA36B, SNORA36C, SNORA37, SNORA38B,
SNORA3A, SNORA3B, SNORA4, SNORA41, SNORA44, SNORA46, SNORA47, SNORA48, SNORA49, SNORA50A, SNORA50C, SNORA52, SNORA53, SNORA54, SNORA55, SNORA56, SNORA57, SNORA58, SNORA59A, SNORA59B, SNORA5A, SNORA5C, SNORA60, SNORA61, SNORA62,
SNORA63, SNORA64, SNORA65, SNORA67, SNORA68, SNORA69, SNORA70, SNORA70D, SNORA70F, SNORA70G, SNORA71B, SNORA71D, SNORA71E, SNORA72, SNORA74A, SNORA74B, SNORA77, SNORA79, SNORA7B, SNORA8, SNORA80A, SNORA80E, SNORA84, SNORA9, SNORD10,
SNORD100, SNORD103A, SNORD103B, SNORD103C, SNORD104, SNORD105, SNORD105B, SNORD111B, SNORD12, SNORD121A, SNORD121B, SNORD124, SNORD125, SNORD126, SNORD127, SNORD12B, SNORD138, SNORD139, SNORD15B, SNORD17, SNORD18B, SNORD18C, SNORD19, SNORD19B, SNORD1A,
SNORD1B, SNORD1C, SNORD21, SNORD22, SNORD23, SNORD27, SNORD28, SNORD29, SNORD30, SNORD31, SNORD32A, SNORD33, SNORD34, SNORD35A, SNORD35B, SNORD36A, SNORD36B, SNORD36C, SNORD37, SNORD38A, SNORD38B, SNORD41, SNORD42A, SNORD44, SNORD47,
SNORD4A, SNORD4B, SNORD5, SNORD50A, SNORD50B, SNORD51, SNORD52, SNORD53, SNORD56, SNORD57, SNORD58A, SNORD58C, SNORD59B, SNORD6, SNORD60, SNORD62A, SNORD62B, SNORD63, SNORD65, SNORD67, SNORD68, SNORD69, SNORD7, SNORD70, SNORD71,
SNORD73A, SNORD76, SNORD77, SNORD78, SNORD79, SNORD8, SNORD80, SNORD81, SNORD83A, SNORD83B, SNORD87, SNORD88A, SNORD88B, SNORD89, SNORD9, SNORD90, SNORD91A, SNORD91B, SNORD92, SNORD94, SNORD97, SNORD98, SNORD99, SNRNP27, SNRNP40,
SNRPA, SNRPD1, SNRPD3, SNRPF, SOCS3, SOCS4, SOD2, SOX15, SOX18, SPACA6, SPAG5, SPAG5-AS1, SPAG8, SPATA25, SPATA31G1, SPEN, SPEN-AS1, SPHAR, SPINDOC, SPMIP6, SPPL2B, SPR, SPSB3, SRA1, SREK1IP1,
SRP14, SRP68, SRPK1, SRRD, SRRM2, SRRM5, SRRT, SRSF1, SRSF2, SS18L2, SSNA1, SSR2, SSR4, ST20-AS1, ST20-MTHFS, STIP1, STK11, STOML2, STON2, STX4, STYX, SUCLG2, SUMF2, SUMO1P3, SUMO4,
SUPT16H, SUPT4H1, SUPT5H, SURF1, SURF2, SYCE1L, SYCP3, SYNE3, SZT2, TAB1, TAC4, TAF15, TAF2, TAF8, TAGLN, TAOK2, TAS2R3, TAS2R4, TAS2R5, TATDN2, TBC1D3, TBC1D3F, TBC1D9B, TBK1, TBX3,
TCEAL4, TCEAL9, TCF25, TCOF1, TCP10L, TDG, TEDC2, TEKTIP1, TENT4A, TERB1, TESK1, TET3, TEX30, TFIP11, TFPT, THAP11, TIAM2, TIGD2, TIGD3, TIMCC, TIMM10, TIMM13, TIMM17B, TIMM29, TIPE2,
TLCD3A, TLN1, TM9SF1, TM9SF3, TMEM106A, TMEM126B, TMEM14EP, TMEM165, TMEM179B, TMEM185B, TMEM186, TMEM198B, TMEM200C, TMEM203, TMEM219, TMEM223, TMEM230, TMEM234, TMEM240, TMEM243, TMEM259, TMEM63B, TMEM81, TMEM86B, TMF1,
TMOD4, TMSB10, TNFAIP8L2-SCNM1, TNFRSF10B, TNFRSF6B, TOE1, TOM1, TOMM22, TOP3A, TOPBP1, TOR1B, TOR4A, TPD52L2, TPI1, TRAF7, TRAK1, TRAPPC1, TRAPPC12, TREX1, TRIAP1, TRIM13, TRIM65, TRIM71, TRIP10, TRMT1,
TRMT10C, TRMT61A, TROAP, TRPV1, TSACC, TSC22D1, TSFM, TSNAX, TSNAX-DISC1, TSPAN18, TSPAN3, TSPYL3, TSR3, TSSC4, TSSK2, TSSK3, TSSK4, TTC28-AS1, TTI1, TTLL12, TTLL3, TTYH2, TUBA1C, TUBA3D, TUBB2B,
TUBB4A, TUBGCP6, TUG1, TULP3, TULP4, TUSC2, TUT1, TXN2, TXNRD3, TYRO3P, TYW2, UAP1L1, UBA52, UBAP1L, UBC, UBE2C, UBE2J2, UBL4A, UCKL1-AS1, UCN, UHRF1, UMPS, UNC119B, UPF1, UQCR10,
UQCRBP1, UQCRC1, UQCRFS1, URB1, URB1-DT, USP21, USP27X, USP37, USP38, USP39, UTP11, UTP14A, UTP14C, UTRN, VAMP2, VCP, VDAC2, VEZF1, VHL, VMA12, VPS11, VPS28, WDHD1, WDR26, WDR27,
WDR37, WDR5, WDR53, WDR75, WDR76, WDR83, WDR83OS, WDR88, WDR97, WEE1, WNK1, WNK4, XBP1, XIST, XRCC6, XRN2, YIPF2, YJEFN3, YWHAB, YWHAE, YWHAH, YWHAH-AS1, YWHAQ, YY1, YY2,
ZBED10P, ZBED6, ZBTB20-AS1, ZBTB3, ZC3H10, ZCCHC14, ZCCHC3, ZCRB1, ZFAND2B, ZFPL1, ZFR, ZGLP1, ZMAT2, ZMAT5, ZMYND10, ZNF137P, ZNF142, ZNF180, ZNF181, ZNF182, ZNF205-AS1, ZNF239, ZNF266, ZNF274, ZNF283,
ZNF286B, ZNF3, ZNF32, ZNF367, ZNF383, ZNF385A, ZNF394, ZNF414, ZNF416, ZNF417, ZNF43, ZNF513, ZNF514, ZNF526, ZNF528, ZNF542P, ZNF543, ZNF550, ZNF567, ZNF568, ZNF576, ZNF577, ZNF582, ZNF593, ZNF599,
ZNF606, ZNF608, ZNF609, ZNF654, ZNF655, ZNF674, ZNF676, ZNF677, ZNF689, ZNF708, ZNF711, ZNF713, ZNF768, ZNF793, ZNF8, ZNF829, ZNF833P, ZNF865, ZNF875, ZNHIT2, ZNRD2, ZRANB1, ZSCAN16, ZSCAN29, ZZEF1
